Organism: Homo sapiens
Source: ChEA3 tissue library, liver
Content: genes co-expressed with the factor in samples of this tissue

Co-expressed genes (300):
KDM5B MARVELD1 ARMCX2 GALNT7 SEMA3C PPP2R3A WWC3 CCNG2 MNMIP1 ZNF532 ZDHHC7 ADAMTS6 MPZL1 TP53BP1 RABGAP1 GLG1 SAMTOR MAML2 PAPSS1 ZNF607 ASAP2 LAYN FUT8 OSR1 SCRN1
TMTC2 MB21D2 ATP2B4 MORF4L1 LRRC41 ITGAV RAB3GAP1 GPX8 TBX18 ANKRD50 PRDM4 TTC3 RBMS2 TPBG PTK7 GRHL2 MEX3C PPP4R1 MAGED2 MAP1B ZBTB4 FKBP10 ANKIB1 CHD3 EIF4G2
CACNB3 SLC9A1 ADAM17 ROR2 SACK1B BNC2 DNAJC18 ARHGEF10 ARMCX1 PHKA1 GCNT1 EPHA4 FBN1 DESI2 EXOC6B SRGAP2 UBE2Z NIPAL3 TANC2 LAMC1 MANBA RBPJ EXOC1 RHOBTB3 CCDC6
NPEPPS VEZF1 RECK EFS RP11-339B21.8 PFN2 YEATS2 TCEAL3 NACAD TMEM43 AHNAK SEMA5A CREB3L2 VGLL3 ADGRF4 WNT5A ZMIZ1 DBN1 PAM ZNF737 CBX1 P3H2 ZNF677 COL5A1 GASK1B
C8orf58 MEAK7 TSPYL3 LRRC1 TRIP10 IGF1R UBASH3B TRIM32 VLDLR ARL10 KCTD16 HDLBP SLC38A1 ADNP CCDC80 PTPN14 MEIS3 RAB11FIP5 FGD1 PRAG1 ANXA8L1 WASF2 ADAM10 GSK3B MINAR1
NYNRIN ZFP28 SERTAD4 RP5-981L23.2 RALGAPB ALCAM GJA1 TENT5B KCTD10 LHFPL2 IGF2BP2 MXRA7 VPS35L FCHSD1 SLC35E2B FKBP9 TENM3 SPEG CMKLR2 B3GNT9 ASAP1 KIAA0753 SUCO ZNF229 TRERF1
DOCK1 SPARC SMG6 SERPINH1 ZNF286A DYNC1I2 TCP11L1 PTGES AP2B1 DSC2 LAMB1 P3H3 ABCA12 STK24 LLGL1 NSMAF KLC1 FN1 DPY19L3 VPS35 PTPN13 MTA3 NT5DC2 RAB34 MMS19
CERCAM FBLIM1 CGB7 ZNF431 CCNI P3H1 ARMC9 SLITRK6 SNAI2 CKAP4 NFATC4 TEAD3 RUNX1 SPIN1 MTCL2 C22orf23 CFAP184 MOXD1 PLAAT5 DNAAF9 TIMP3 SLC39A10 EPN2 NCKAP1 POLR3D
AP3B1 PRR15 RNF145 COL1A2 CMTM3 TRPC1 METTL21C RERE ZFP42 TMEM132A IRX2 ENTPD4 BTBD7 ARHGAP17 SEPTIN2 BFAR FKBP14 LAMA3 ZNF610 GPX7 DSG2 RAB3D NTF4 PROM2 PIAS3
PYGO1 COLGALT1 EMILIN2 SEPTIN8 EFEMP2 FAR1 COPG2 TRIM6 CSRNP2 MBTPS1 NREP EIF4G3 TMEM131 ITGB6 GPR78 CCN1 RCOR1 CTB-60B18.22 ARCN1 PTK2 KCTD8 GXYLT2 OTUD3 IRX2-DT FZD1
CNOT6 ERCC6 NLGN2 NOG RP11-382A20.3 EDA2R EXOC7 ZNF83 CAND1 JPH2 NSD3 TMEM87B BMPR2 DSC3 FAP PRRC1 CCDC89 P3H4 ANXA1 OVCH2 COG6 RBFOX2 SPATS2 TGM1 VGLL4
COPB1 KCTD1 MAP3K12 FAXC VANGL2 ATP2B1 FOSL2 SRC SH3PXD2B ELF4 RPGRIP1L FILIP1L MXRA8 OXSR1 CD109 BNIPL KIF26B ROR1 KCNMB4 VPS39 ANXA8 FAM168B A2ML1 ZNF436 CNPY4

Transcription factor: ZNF827 (zinc finger protein 827)
